# congenital bile acid synthesis defect 4

Organism: Drosophila melanogaster
Source: Alliance of Genome Resources disease annotations
Evidence codes: IEA electronic annotation

A congenital bile acid synthesis defect characterized by intrahepatic cholestasis, malabsorption of fat and fat-soluble vitamins, decreased serum cholesterol, and increased levels of THCA in bile, serum and urine that has material basis in homozygous mutation in the AMACR gene on chromosome 5p13.

Associated genes (1):
- Amacr (Alpha-methylacyl-CoA racemase): implicated via orthology, IEA based on AMACR (Hsa)

Identifier: DOID:0111068
Synonyms: Cbas4; intrahepatic cholestasis with defective conversion of trihydroxycoprostanic acid to cholic acid; Trihydroxycoprostanic acid in bile
Parent terms: is a congenital bile acid synthesis defect; is a intrahepatic cholestasis; is a peroxisomal disease
